GO term: rRNA catabolic process
Species: Drosophila melanogaster
Database: Gene Ontology annotations
Description: The chemical reactions and pathways resulting in the breakdown of rRNA, ribosomal RNA, a structural constituent of ribosomes.
Identifier: GO:0016075
Synonyms: rRNA breakdown; rRNA catabolism; rRNA degradation
Parent terms: is a RNA catabolic process; is a rRNA metabolic process
Aspect: biological process
Evidence codes: IBA biological aspect of ancestor; IEA electronic annotation

Genes annotated directly (1):
- Dis3 (Dis3): involved in, IBA; IEA

Genes annotated directly: involved in, IBA (6):
- Mtr3 (Mtr3)
- pcm (pacman)
- Rrp42 (Rrp42)
- Rrp45 (Rrp45)
- Rrp46 (Rrp46)
- Ski6 (Ski6)
